# Nuclear Import Of Rev Protein R-HSA-180746

Organism: Homo sapiens
Source: Enrichr library Reactome 2022
Set type: genes taking part in a curated pathway
Resource: https://reactome.org/download-data

Genes (34):
AAAS, KPNB1, NDC1, NPM1, NUP107, NUP133, NUP153, NUP155, NUP160, NUP188, NUP205, NUP210, NUP214, NUP35, NUP37, NUP42, NUP43, NUP50, NUP54, NUP58, NUP62, NUP85, NUP88, NUP93, NUP98,
POM121, POM121C, RAN, RANBP2, RCC1, RNASE7, SEC13, SEH1L, TPR
